Organism: Drosophila melanogaster
Source: Alliance of Genome Resources disease annotations
Evidence codes: IEA electronic annotation

Associated genes (1):
- Grip (Glutamate receptor interacting protein): implicated via orthology, IEA based on Grip1 (Mmu)

Disease: recessive dystrophic epidermolysis bullosa
An epidermolysis bullosa dystrophica characterized by recurrent blistering at the level of the sublamina densa beneath the cutaneous basement membrane; it has material basis in homozygous or compound heterozygous mutation in the gene encoding type VII collagen (COL7A1) on chromosome 3p21.
Identifier: DOID:0060642
Synonyms: autosomal recessive dystrophic epidermolysis bullosa generalisata gravis; autosomal recessive dystrophic epidermolysis bullosa, Hallopeau-Siemens type; autosomal recessive epidermolysis bullosa dystrophica inversa; dystrophic epidermolysis bullosa, autosomal recessive; epidermolysis bullosa dystrophica, AR; epidermolysis bullosa dystrophica, autosomal recessive
Parent terms: is a autosomal recessive disease; is a epidermolysis bullosa dystrophica
